Cleavage of the damaged pyrimidine
Homo sapiens, Harmonizome dataset Reactome Pathways 2024

Link: https://reactome.org/PathwayBrowser/#/R-HSA-110329
Set type: pathway
Association: protein-pathway associations from curated pathways
Measurement: association by literature curation

Genes (41):
- NTHL1 (nth like DNA glycosylase 1)
- H2AC18 (H2A clustered histone 18)
- H2BC17 (H2B clustered histone 17)
- MBD4 (methyl-CpG binding domain 4, DNA glycosylase)
- H2BC5 (H2B clustered histone 5)
- UNG (uracil DNA glycosylase)
- H2BC26 (H2B clustered histone 26)
- H2BC14 (H2B clustered histone 14)
- H2BC12 (H2B clustered histone 12)
- TERF1 (telomeric repeat binding factor 1)
- POT1 (protection of telomeres 1)
- TDG (thymine DNA glycosylase)
- H2AX (H2A.X variant histone)
- H2BC11 (H2B clustered histone 11)
- H2AJ (H2A.J histone)
- H3-4 (H3.4 histone, cluster member)
- H2AC14 (H2A clustered histone 14)
- H2BC13 (H2B clustered histone 13)
- H2BC9 (H2B clustered histone 9)
- H2BC21 (H2B clustered histone 21)
- H2BC15 (H2B clustered histone 15)
- OGG1 (8-oxoguanine DNA glycosylase)
- H2AC7 (H2A clustered histone 7)
- NEIL3 (nei like DNA glycosylase 3)
- H2BC4 (H2B clustered histone 4)
- NEIL2 (nei like DNA glycosylase 2)
- H2AC4 (H2A clustered histone 4)
- H2BC1 (H2B clustered histone 1)
- TERF2 (telomeric repeat binding factor 2)
- H2BC12L (H2B clustered histone 12 like)
- H2AB1 (H2A.B variant histone 1)
- H2AC6 (H2A clustered histone 6)
- TINF2 (TERF1 interacting nuclear factor 2)
- NEIL1 (nei like DNA glycosylase 1)
- ACD (ACD shelterin complex subunit and telomerase recruitment factor)
- H2AZ2 (H2A.Z variant histone 2)
- H2BC3 (H2B clustered histone 3)
- H4C1 (H4 clustered histone 1)
- SMUG1 (single-strand-selective monofunctional uracil-DNA glycosylase 1)
- H2AC20 (H2A clustered histone 20)
- TERF2IP (TERF2 interacting protein)
